extrinsic component of cytoplasmic side of plasma membrane (GO:0031234)
Rattus norvegicus, miEAA, GO Annotations indirect mature

microRNAs (16):
- rno-let-7a-5p
- rno-miR-124-3p
- rno-miR-128-3p
- rno-miR-130b-3p
- rno-miR-133a-5p
- rno-miR-141-3p
- rno-miR-146a-5p
- rno-miR-200a-5p
- rno-miR-200b-5p
- rno-miR-200c-5p
- rno-miR-21-5p
- rno-miR-29a-3p
- rno-miR-29b-3p
- rno-miR-29c-3p
- rno-miR-351-3p
- rno-miR-542-3p
